Medetomidine HCl
Homo sapiens, DSigDB

Evidence: text mining of abstracts

Genes named with it (3):
- CYREN (cell cycle regulator of NHEJ): PMID 22209807, 20974263, 20456892, 22213080, 23303725, 24157920
- INS (insulin): PMID 23714015, 23024457, 22849689, 23565906, 23171706, 25000694
- HBB (hemoglobin subunit beta): PMID 22493122, 23568909, 22493126, 22420953, 22720995, 22946363
